# Epileptic drop attack

Organism: Homo sapiens
Source: DisGeNET, curated associations
Class: Disease or Syndrome

Associated genes (101):
- GAMT (guanidinoacetate N-methyltransferase): score 0.40; CTD; 1 papers
- MECP2 (methyl-CpG binding protein 2): score 0.40; CTD; 1 papers
- SLC6A1 (solute carrier family 6 member 1): score 0.40; CTD; 1 papers
- CDKL5 (cyclin dependent kinase like 5): score 0.40; CTD; 1 papers
- PNKP (polynucleotide kinase 3'-phosphatase): score 0.40; CTD; 1 papers
- PIGM (phosphatidylinositol glycan anchor biosynthesis class M): score 0.40; CTD; 1 papers
- HCN1 (hyperpolarization activated cyclic nucleotide gated potassium channel 1): score 0.40; CTD; 1 papers
- ABAT (4-aminobutyrate aminotransferase): score 0.30; CTD; 1 papers
- ACAT1 (acetyl-CoA acetyltransferase 1): score 0.30; CTD; 1 papers
- ACHE (acetylcholinesterase (Yt blood group)): score 0.30; CTD; 2 papers
- ADCYAP1 (adenylate cyclase activating polypeptide 1): score 0.30; CTD; 1 papers
- ADORA2A (adenosine A2a receptor): score 0.30; CTD; 1 papers
- ADRA1B (adrenoceptor alpha 1B): score 0.30; CTD; 1 papers
- AGT (angiotensinogen): score 0.30; CTD; 1 papers
- ALAD (aminolevulinate dehydratase): score 0.30; CTD; 1 papers
- ALPL (alkaline phosphatase, biomineralization associated): score 0.30; CTD; 2 papers
- APEX1 (apurinic/apyrimidinic endodeoxyribonuclease 1): score 0.30; CTD; 1 papers
- APOE (apolipoprotein E): score 0.30; CTD; 1 papers
- ATP7A (ATPase copper transporting alpha): score 0.30; CTD; 1 papers
- BCHE (butyrylcholinesterase): score 0.30; CTD; 3 papers
- BDNF (brain derived neurotrophic factor): score 0.30; CTD; 3 papers
- CAT (catalase): score 0.30; CTD; 3 papers
- CCK (cholecystokinin): score 0.30; CTD; 1 papers
- CHAT (choline O-acetyltransferase): score 0.30; CTD; 1 papers
- CHRM1 (cholinergic receptor muscarinic 1): score 0.30; CTD; 5 papers
- CHRNA3 (cholinergic receptor nicotinic alpha 3 subunit): score 0.30; CTD; 1 papers
- CHRNA4 (cholinergic receptor nicotinic alpha 4 subunit): score 0.30; CTD; 2 papers
- CHRNA5 (cholinergic receptor nicotinic alpha 5 subunit): score 0.30; CTD; 2 papers
- CHRNA7 (cholinergic receptor nicotinic alpha 7 subunit): score 0.30; CTD; 5 papers
- CHRNB4 (cholinergic receptor nicotinic beta 4 subunit): score 0.30; CTD; 2 papers
- CLU (clusterin): score 0.30; CTD; 1 papers
- ABCC2 (ATP binding cassette subfamily C member 2): score 0.30; CTD; 1 papers
- CNR1 (cannabinoid receptor 1): score 0.30; CTD; 1 papers
- CRH (corticotropin releasing hormone): score 0.30; CTD; 6 papers
- CYP11A1 (cytochrome P450 family 11 subfamily A member 1): score 0.30; CTD; 1 papers
- DRD1 (dopamine receptor D1): score 0.30; CTD; 2 papers
- DRD2 (dopamine receptor D2): score 0.30; CTD; 3 papers
- DRD3 (dopamine receptor D3): score 0.30; CTD; 1 papers
- FAAH (fatty acid amide hydrolase): score 0.30; CTD; 1 papers
- FGF2 (fibroblast growth factor 2): score 0.30; CTD; 1 papers
- FOXG1 (forkhead box G1): score 0.30; CTD; 1 papers
- FOS (Fos proto-oncogene, AP-1 transcription factor subunit): score 0.30; CTD; 4 papers
- GABRA5 (gamma-aminobutyric acid type A receptor subunit alpha5): score 0.30; CTD; 1 papers
- GAD2 (glutamate decarboxylase 2): score 0.30; CTD; 2 papers
- GNB3 (G protein subunit beta 3): score 0.30; CTD; 1 papers
- GRIK1 (glutamate ionotropic receptor kainate type subunit 1): score 0.30; CTD; 1 papers
- HTR1A (5-hydroxytryptamine receptor 1A): score 0.30; CTD; 3 papers
- HTR1B (5-hydroxytryptamine receptor 1B): score 0.30; CTD; 1 papers
- IDH2 (isocitrate dehydrogenase (NADP(+)) 2): score 0.30; CTD; 1 papers
- IFNB1 (interferon beta 1): score 0.30; CTD; 1 papers
- IL1B (interleukin 1 beta): score 0.30; CTD; 1 papers
- IL6 (interleukin 6): score 0.30; CTD; 1 papers
- IMPA1 (inositol monophosphatase 1): score 0.30; CTD; 1 papers
- INS (insulin): score 0.30; CTD; 2 papers
- KCNA2 (potassium voltage-gated channel subfamily A member 2): score 0.30; CTD; 1 papers
- KCNJ11 (potassium inwardly rectifying channel subfamily J member 11): score 0.30; CTD; 1 papers
- KCNQ2 (potassium voltage-gated channel subfamily Q member 2): score 0.30; CTD; 1 papers
- LEP (leptin): score 0.30; CTD; 1 papers
- LETM1 (leucine zipper and EF-hand containing transmembrane protein 1): score 0.30; CTD; 1 papers
- MT3 (metallothionein 3): score 0.30; CTD; 1 papers
- NGF (nerve growth factor): score 0.30; CTD; 1 papers
- NGFR (nerve growth factor receptor): score 0.30; CTD; 1 papers
- NOS1 (nitric oxide synthase 1): score 0.30; CTD; 1 papers
- NOS2 (nitric oxide synthase 2): score 0.30; CTD; 1 papers
- NPY (neuropeptide Y): score 0.30; CTD; 3 papers
- OPRK1 (opioid receptor kappa 1): score 0.30; CTD; 2 papers
- OPRM1 (opioid receptor mu 1): score 0.30; CTD; 2 papers
- OXT (oxytocin/neurophysin I prepropeptide): score 0.30; CTD; 6 papers
- PAM (peptidylglycine alpha-amidating monooxygenase): score 0.30; CTD; 1 papers
- PDYN (prodynorphin): score 0.30; CTD; 1 papers
- POLG (DNA polymerase gamma, catalytic subunit): score 0.30; CTD; 2 papers
- POMC (proopiomelanocortin): score 0.30; CTD; 6 papers
- PRKCD (protein kinase C delta): score 0.30; CTD; 1 papers
- PTGS2 (prostaglandin-endoperoxide synthase 2): score 0.30; CTD; 1 papers
- PVALB (parvalbumin): score 0.30; CTD; 1 papers
- REST (RE1 silencing transcription factor): score 0.30; CTD; 1 papers
- SLC1A1 (solute carrier family 1 member 1): score 0.30; CTD; 1 papers
- SLC2A1 (solute carrier family 2 member 1): score 0.30; CTD; 3 papers
- SLC6A2 (solute carrier family 6 member 2): score 0.30; CTD; 1 papers
- SLC8A1 (solute carrier family 8 member A1): score 0.30; CTD; 1 papers
- SLC8A3 (solute carrier family 8 member A3): score 0.30; CTD; 1 papers
- SOD2 (superoxide dismutase 2): score 0.30; CTD; 1 papers
- SST (somatostatin): score 0.30; CTD; 3 papers
- SSTR2 (somatostatin receptor 2): score 0.30; CTD; 1 papers
- SYN2 (synapsin II): score 0.30; CTD; 1 papers
- TBCD (tubulin folding cofactor D): score 0.30; CTD; 1 papers
- TCF4 (transcription factor 4): score 0.30; CTD; 1 papers
- TRH (thyrotropin releasing hormone): score 0.30; CTD; 2 papers
- TSC1 (TSC complex subunit 1): score 0.30; CTD; 1 papers
- TSC2 (TSC complex subunit 2): score 0.30; CTD; 2 papers
- SLC30A1 (solute carrier family 30 member 1): score 0.30; CTD; 1 papers
- MPDZ (multiple PDZ domain crumbs cell polarity complex component): score 0.30; CTD; 1 papers
- NRP2 (neuropilin 2): score 0.30; CTD; 1 papers
- SIGMAR1 (sigma receptor chaperone 1): score 0.30; CTD; 1 papers
- GHRL (ghrelin and obestatin prepropeptide): score 0.30; CTD; 1 papers
- RBFOX1 (RNA binding fox-1 homolog 1): score 0.30; CTD; 1 papers
- CNNM2 (cyclin and CBS domain divalent metal cation transport mediator 2): score 0.30; CTD; 1 papers
- PLPPR1 (phospholipid phosphatase related 1): score 0.30; CTD; 1 papers
- SLC17A7 (solute carrier family 17 member 7): score 0.30; CTD; 1 papers
- SLC12A5 (solute carrier family 12 member 5): score 0.30; CTD; 1 papers
- MIB1 (MIB E3 ubiquitin protein ligase 1): score 0.30; CTD; 1 papers

UMLS: C0270846
